# positive regulation of smooth muscle cell proliferation

Organism: Bos taurus
Source: Gene Ontology annotations
Aspect: biological process
Evidence codes: IEA electronic annotation; ISS sequence or structural similarity

Any process that activates or increases the rate or extent of smooth muscle cell proliferation.

Genes annotated directly (4):
- AIF1 (allograft inflammatory factor 1): involved in, ISS
- ID2 (inhibitor of DNA binding 2): involved in, ISS; IEA
- PHB1 (prohibitin 1): involved in, ISS
- SULF1 (sulfatase 1): involved in, ISS

Genes annotated directly: involved in, IEA (16):
HMOX1, NR4A3, CCL5, IGF1, ELANE, PDGFB, AKT1, IL6, HBEGF, TGFB1, SERPINF2, IL6R, PDGFRB, BMP4, THBS1, EDN1

Further genes annotated to more specific terms (10):
ERN1, FGF2, FOXJ2, HTR1B, IGFBP5, JUN, MEF2D, MMP2, MMP9, P2RY6

Identifier: GO:0048661
Synonyms: positive regulation of SMC proliferation; up regulation of smooth muscle cell proliferation; up-regulation of smooth muscle cell proliferation; upregulation of smooth muscle cell proliferation
Parent terms: is a positive regulation of cell population proliferation; is a regulation of smooth muscle cell proliferation
Regulates: positively regulates smooth muscle cell proliferation
Child terms with annotated genes: positive regulation of vascular associated smooth muscle cell proliferation (12)
